positive regulation of triglyceride transport
Gallus gallus, Gene Ontology annotations

Any process that activates or increases the frequency, rate or extent of triglyceride transport.

Identifier: GO:1905885
Synonyms: positive regulation of triacylglycerol transport; up regulation of triacylglycerol transport; up regulation of triglyceride transport; up-regulation of triacylglycerol transport; up-regulation of triglyceride transport; upregulation of triacylglycerol transport
Parent terms: is a positive regulation of acylglycerol transport; is a regulation of triglyceride transport
Regulates: positively regulates triglyceride transport
Aspect: biological process
Evidence codes: IEA electronic annotation

Genes annotated directly (3):
- DENND5B (DENN domain containing 5B): involved in, IEA
- LPCAT3 (lysophosphatidylcholine acyltransferase 3): involved in, IEA
- LPL (lipoprotein lipase): involved in, IEA
